regulation of cell migration
Xenopus laevis, Gene Ontology annotations

Any process that modulates the frequency, rate or extent of cell migration.

Identifier: GO:0030334
Parent terms: is a regulation of cell motility
Regulates: regulates cell migration
Child terms with annotated genes: regulation of leukocyte migration (2); regulation of endothelial cell migration (6); positive regulation of cell migration (17); negative regulation of cell migration (5); regulation of neuron migration (3)
Aspect: biological process
Evidence codes: IEA electronic annotation; ISS sequence or structural similarity

Genes annotated directly (2):
- hace1.L (HECT domain and ankyrin repeat containing E3 ubiquitin protein ligase 1 L homeolog): acts upstream of or within, ISS
- meak7.L (MTOR associated protein, eak-7 homolog L homeolog): acts upstream of or within, ISS

Genes annotated directly: acts upstream of or within, IEA (5):
crkl.L, crkl.S, lama4.L, lama5.L, thy1.L

Further genes annotated to more specific terms (25):
znf703.L ets1.L vegfc.S vegfc.L ets1.S itgb3.L nsmf.S nsmf.L pten.L limch1.L foxd1.L ptk2b.S fgf1.L stk10.S abl1.S znf703.S elp6.L itgb1bp1.S ccr2.L fgf2.L ctnnb1.L pik3cg.S srpx2.L plaa.S cbll1.S
